# Unclassified carbon-carbon lyases (CCLYA-U)

Organism: Drosophila melanogaster
Source: FlyBase gene groups

Members (4):
- CG1486 (uncharacterized protein)
- Cyp4g1 (Cytochrome P450 4g1)
- Hmgcl (3-Hydroxymethyl-3-methylglutaryl-CoA lyase)
- Mocs1 (Molybdenum cofactor synthesis 1)

Identifier: FBgg0002080
Parent terms: subgroup of Carbon-carbon lyases (CCLYA)
